# parenchymal

Organism: Homo sapiens
Source: Harmonizome dataset GeneRIF Biological Term Annotations
Set type: biological term
Association: gene-biological term associations from literature-supported statements describing functions of genes
Measurement: association by literature curation

Genes (38):
HAMP, CXCL8, ACE, TLR4, GSK3B, IL1B, HLA-G, HLA-DRB1, RBP1, TNFSF10, CYP46A1, HOXD11, TNFRSF10B, SF3B1, APP, TNFRSF10C, ASMT, PRL, CXCL5, FGF18, IL6, HMOX1, LRAT, MMP14, MAPK14,
TNFRSF10D, TGFB1, ADAM17, MYD88, MMP9, ABCA1, APOE, BCL2, TNFRSF10A, TLR9, CXCL10, TLR3, HOXA11
